Gene list: SKMEL3
Species: Homo sapiens
Database: Harmonizome dataset CCLE Cell Line Gene CNV Profiles
Set type: cell line
Association: gene-cell line associations by copy number variation of gene across cell lines
Measurement: copy number variation by microarray

High copy number (821):
UBE2Q2P2, GOLGA6L9, RPS17, IDH3A, LOC645752, LOC91450, SH2D7, CIB2, TBC1D2B, LOC253044, LINC00597, LINGO1, ACSBG1, HYKK, IREB2, CHRNA5, CHRNA3, CHRNB4, CRABP1, PSMA4, ST20-AS1, ST20-MTHFS, MTHFS, ST20, MINAR1,
LINC00927, SKIC8, DNAJA4, CTSH, MORF4L1, RASGRF1, MIR184, ANKRD34C, TMED3, ADAMTS7, LOC729911, BCL2A1, FAH, ZFAND6, LOC646938, HMG20A, HIP1, PEAK1, ABHD17C, ARNT2, CEMIP, LOC100289656, PDCD6IPP2, GOLGA6L7, TSHZ2,
UBE3A, WHAMMP2, SNORD115-47, SNORD115-44, SNORD115-45, SNORD115-42, SNORD115-40, SNORD115-41, SNORD115-48, MIR4715, GABRA5, SNORD115-1, SNORD115-28, SNORD115-39, SNORD115-38, SNORD115-26, SNORD115-34, SNORD115-24, SNORD115-20, SNORD115-23, SNORD115-33, SNORD115-30, SNORD115-37, PWAR4, SNORD115-22,
SNORD115-35, SNORD115-25, SNORD115-18, SNORD115-19, SNORD115-14, SNORD115-13, SNORD115-16, SNORD115-27, SNORD115-17, LINC00929, ATP10A, HERC2, ANKRD30B, OCA2, PWAR1, SNORD115-2, SNHG14, SNORD115-31, SNORD115-21, SNORD115-15, SNORD115-32, SNORD116-8, SNORD116-7, SNORD116-5, SNORD116-2,
SNORD116-20, SNORD116-19, SNORD116-6, SNORD116-18, SNORD116-11, SNORD116-13, SNORD116-16, SNORD116-10, SNORD116-15, SNORD116-14, SNORD116-24, SNORD116-12, SNORD116-26, SNORD116-25, SNORD116-27, SNORD116-21, SNORD116-4, SNORD116-1, SNORD116-17, SNORD116-28, SNORD116-29, SNORD116-23, SNORD116-22, SNORD64, SNORD116-9,
PWAR5, SNORD108, SNORD107, PWARSN, SNORD116-3, APBA2, HERC2P9, PPP1R2B, SGCD, GABRB3, SNURF, LOC100128714, TIMD4, HAVCR1, HAVCR2, LSM11, THG1L, SOX30, NIPAL4, NPAP1, GARIN3, NDN, MED7, ITK, CYFIP2,
FNDC9, SLCO3A1, MAGEL2, MIR5009, C5orf52, CLINT1, ADAM19, SNORD115-3, SNORD115-4, SNORD115-6, SNORD115-7, SNORD115-8, PWRN1, GABRA6, GABRB2, NUDCD2, CCNG1, SNRPN, SNORD115-43, SNORD115-29, SNORD115-36, SNORD115-11, SNORD115-10, SNORD115-12, SNORD115-5,
SNORD115-9, RNF103-CHMP3, RMND5A, RGMA, MTRNR2L1, ADRA1B, LOC285629, CCNJL, FABP6, TTC1, PWWP2A, C1QTNF2, IL12B, UBLCP1, LOC285627, FLRT3, MKRN3, MIR4508, ZBED8, SLU7, MIR3142, PTTG1, MIR146A, GABRG2, HMMR,
MAT2B, RNF145, FLJ36000, LOC283683, SNORD109A, SNORD109B, SIRPB1, NAA20, RIN2, LOC285626, NDUFAF5, SCP2D1-AS1, SCP2D1, LOC100270804, LINC00652, LOC100130264, ATP10B, PWRN2, EBF1, BMP2, GABRA1, NIPA2, DNM1P41, GABRG3, NIPA1,
MIR3192, LINC00851, DZANK1, MACROD2-AS1, RBBP9, POLR3F, SEC23B, SMIM26, DTD1, ESF1, CRNKL1, SEL1L2, SELENOS, SNRPA1, LOC100507472, OVOL2, MGME1, SNORD17, SNX5, KAT14, DEFB129, BTBD3, DEFB132, PET117, TRIB3,
ZCCHC3, SOX12, RSRP1, SLC24A3, DEFB128, DEFB126, DEFB127, HAO1, TMX4, MIR3912, NRSN2, GABRP, LINC01366, MIR378E, NPM1, C5orf58, FOXI1, MIR585, LCP2, SIRPD, WHAMMP3, GOLGA8S, CHD2, ISM1-AS1, ISM1,
GOLGA6L4, SPTLC3, SIRPA, PDYN, USP17L4, LOC440300, GOLGA2P7, JAG1, SIRPG, LOC100289473, BANF2, TCF15, CSNK2A1, SRXN1, SLC52A3, TBC1D20, MIR4515, TM6SF1, RBCK1, SNAP25, MKKS, LAMP5, AP3B2, FSD2, WHAMM,
SCARNA15, CPEB1, LOC283692, LOC283693, LOC338963, STK35, C15orf32, ST8SIA2, LINC00930, EFCAB9, UBTD2, SH3PXD2B, C20orf202, TMEM74B, SLX4IP, FKBP1A, SDCBP2-AS1, SDCBP2, FKBP1A-SDCBP2, SNPH, NSFL1C, SIRPB2, KCNMB1, TLX3, LRRK1,
SPDL1, FGF18, FAM27E5, TASP1, SNORD119, SNRPB, TGM6, BFSP1, TGM3, LOC339593, PSMF1, FAM110A, LINC01433, PRNP, ANGPT4, ADRA1D, TM2D3, SLC4A11, ITPA, RAMAC, C15orf40, BTBD1, KIZ, PRND, PRNT,
ANKEF1, SNAP25-AS1, C20orf141, TMEM239, CPXM1, PCED1A, EBF4, VPS16, PTPRA, GOLGA6L5P, CHSY1, MIR218-2, RPL26L1, LOC100268168, ERGIC1, SNORA74B, ATP6V0E1, CREBRF, BNIP1, NKX2-5, STC2, ENTPD6, LOC285593, RAD21L1, BNC1,
HDGFL3, ZNF343, SNORA51, SNORD86, NOP56, MIR1292, SNORD110, SNORD56, SNORD57, IDH3B, RANBP17, PAK5, SLC23A2, RASSF2, TMC2, DSTN, RRBP1, SMOX, MIR103B2, MIR103A2, CDC25B, CENPB, SPEF1, ADAM33, GFRA4,
ATRN, SIGLEC1, SYNDIG1, DNAAF9, LZTS3, DDRGK1, AP5S1, FASTKD5, AVP, PCNA, PCNA-AS1, UBOX5, UBOX5-AS1, TMEM230, OXT, OR4F15, GNRH2, MRPS26, LOC643406, LINC00658, TARS3, SCRT2, C20orf96, LINC00654, OR4F6,
NKX2-4, FLJ33581, PCSK6, MAVS, UBE2Q2P16, SH3GL3, GGTLC1, VSX1, LOC284798, ACSS1, DUSP1, RARS1, FBLL1, MIR103A1, MIR103B1, PANK3, NEURL1B, WWC1, BOD1, PCSK2, INSM1, CST7, APMAP, RSPO4, PYGB,
ADISSP, HSPA12B, RALGAPA2, PANK2, NMB, WDR73, LINC00933, PROKR2, ZNF133, RNF24, OTOR, NKX2-2, SNRPB2, XRN2, SCAND2P, ZSCAN2, KCNIP1, MIR548AP, CST2, CST5, GPCPD1, DEFB125, C2CD4A, NCOR1P1, LINC00924,
LETR1, FBXW11, FLJ16171, OR4F13P, UBE2Q2P1, CDS2, PAX1, ALPK3, PDE8A, CST9L, CST1, NSG2, C5orf47, CPEB4, KIF16B, EFL1P1, LINC00923, C2CD4B, AGBL1, CFAP61, SLC28A1, SEC11A, MIR663A, MIR663AHG, MIR4634,
MSX2, TUBGCP5, HRH2, IL16, DRD1, SFXN1, MGC15885, CSTL1, ZNF592, MIR1276, KLHL25, CST11, TENM2, LINC01432, CST13P, TMC3, STARD5, CST9, CST3, CST4, RBL2, LINC02693, CHGB, LRRN4, TRMT6,
VPS13C, FERMT1, CRLS1, MCM8, HOMER2, MIR190A, CPLX2, NANP, SHLD1, MESD, MIR4514, TLNRD1, CFAP161, SSTR4, THBD, FAM182B, NAPB, GZF1, NXT1, MLLT10P1, ADAMTS7P1, GOLGA6L10, INSYN2B, LINC00656, LACTB,
ABHD12, RPS27L, TLN2, ARRDC4, APH1B, CD93, CA12, MIR549A, ZNF337, CST8, FBXL22, USP3-AS1, RASA4CP, SPDYE1, USP17L1, ARL10, KIAA1191, CLTB, HIGD2A, NOP16, TPM1, RAB8B, STARD3NL, NEUROD6, AOAH-IT1,
HERPUD2, NINL, MIR1200, LOC284788, MIR1469, FOXA2, LINC00261, NR2F2, AOAH, DAPK2, LOC202181, FRG1BP, LOC401320, GARS1, GGCT, INMT, CRHR2, RNF44, FAF2, NOD1, DOCK2, MIR4714, USP3, GPR141, SFRP4,
EPDR1, NME8, SIMC1, SAXO2, MATCAP2, FAM169BP, SPATA8, PPP1R17, ANLN, MEX3B, DKFZP586I1420, ADCYAP1R1, PRPS1L1, SNX13, SEPTIN7, DPY19L2P1, MCTP2, EEPD1, AQP1, GHRHR, PRR15, ZDHHC14, LOC401324, DPY19L1, VPS41,
FKBP14, MTURN, SYNM, PLEKHA8, CFAP144P1, CDHR2, HERC1, SP4, HNRNPAB, PHYKPL, MIR4281, SNCB, SCRN1, EIF4E1B, LRRC28, ZNF354A, TTC23, TSPAN17, GMCL2, TMEM196, NPSR1, NPSR1-AS1, ZNRF2P1, MIR550B2, MIR550A2,
LINC00997, RPL23P8, SP8, LSM5, LOC100130673, MIR550A1, MIR550B1, ABCB5, AVL9, LYSMD4, ITPRID1, EFL1, ZNRF2, FGFR4, INMT-MINDY4, MINDY4, FERD3L, CLK4, CDCA7L, ELMO1, ZNF346, HK3, PGPEP1L, DNM1P46, ARL4A,
B4GALT7, LOC100507387, TBX20, MEF2A, PRELID1, MXD3, RAB24, NSD1, TRIL, LOC100506497, LOC643201, RAPGEF5, WIPF3, DPY19L1P1, GPRIN1, AACSP1, ZFP2, POLR1F, MIR3146, IGF1R, MPLKIP, JAZF1-AS1, ZNF454, ZNF879, GRM6,
ZNF354C, PDE1C, TLDC2, LOC100506895, MIR3943, NT5C3A, PSMA2, MRPL32, C7orf25, SAMHD1, MACC1-AS1, PURB, MIR4657, RP9P, MACC1, STK17A, AMPH, OGDH, UIMC1, CPVL, SNORA9, SNHG15, MYO1G, CDK13, SNORA5C,
SNORA5B, SNORA5A, TWIST1, PFN3, GRK6, F12, PRR7-AS1, PRR7, SLC34A1, RGS14, LMAN2, POU6F2-AS1, UNC5A, KBTBD2, LINC00957, LOC646999, YAE1, RALA, ZNF705G, MIR4649, YKT6, MYL7, AEBP1, GCK, DBNL,
PGAM2, POLM, POLD2, PLCB1, FAM153B, BMPER, DNAH11, RMND5B, NHP2, CCL26, LINC00265, MIR4651, RHBDD2, CCL24, FDPSP2, SNORA14A, ITGB8, POR, TMEM120A, PROP1, TMED4, DDX56, NPC1L1, GOLGA6L1, HOTAIRM1,
HOXA2, HOXA1, COA1, MDH2, STYXL1, DTX2, MAFB, SEPTIN7P2, BLVRA, RNY5, ADCY1, PPIA, H2AZ2, URGCP-MRPS24, MRPS24, URGCP, DBN1, PDLIM7, DDX41, DOK3, TMED9, FAM193B, INHBA-AS1, INHBA, NACAD,
RAMP3, FASTKD4, GLI3, PLCB4, SRRM3, ADAMTSL3, IGFBP1, IGFBP3, CAMK2B, UBE2D4, POLR2J4, ZMIZ2, RP9, CRPPA-AS1, ZNF354B, N4BP3, HSPB1, ADAMTS17, SSC4D, YWHAG, BZW2

Low copy number (609):
ZNF585B, LINC00674, LINC00842, ZNF816, WIPI1, POGZ, SLC16A6, ZNF816-ZNF321P, AMZ2, ZNF585A, ARSG, ZNF829, ZNF345, FAM20A, LOC440461, FSTL1, PRKAR1A, MIR635, ZNF420, ZNF568, TYW3, BDKRB2, PNPLA1, PLXDC2, CABIN1,
ARHGAP31, CSGALNACT1, SYCP2L, GLT1D1, CRYZ, ZNF443, SKAP1, FMR1, FMR1-AS1, SPATA31A6, SLITRK4, FMR1NB, SLC25A45, TIGD3, DPF2, MROH5, SPANXB1, UBE2NL, MAGEC2, SPANXN4, GALNT14, LDOC1, SPANXC, SOX3, CDR1,
LINC00632, MIR509-3, MIR506, MIR507, MIR509-1, MIR514B, MIR510, MIR509-2, MIR508, MAGEC3, MIR890, RBMX, GPR101, MIR888, MIR548I4, SLITRK2, MIR891B, MIR891A, BCAS1, FGF13, MIR892A, SRD5A1P1, MIR892B, ZIC3, MIR514A2,
MIR514A3, MAGEC1, MIR320D2, MIR504, CXorf66, MIR505, FGF13-AS1, SPANXN2, SPANXN3, SPANXN1, LMNTD1, SPANXD, SPIN4, SOX5, PFKFB3, MCF2, RASGRP3, MIR514A1, F9, SMARCA4, MIR138-2, PSME3IP1, RSPRY1, DLG5-AS1, COMTD1,
VDAC2, SAMD8, RPS24, POLR3A, HERC4, SIRT1, DNAJC12, HNRNPH3, PBLD, ATOH7, SUPV3L1, SRGN, VPS26A, ATP11C, MT4, MT3, BBS2, MT1E, MT1M, MT1A, MT1L, MT1JP, MT2A, MT1DP, MT1F,
MT1B, SLC12A3, HERPUD1, MT1X, MT1IP, MT1H, MT1G, C10orf53, OGDHL, TGIF2LX, CPNE2, MYOZ1, MRPS16, DNAJC9, PLA2G12B, OIT3, P4HA1, CPXCR1, ECD, NUDT13, FAM149B1, DUSP13B, NEUROG3, FAM241B, TACR2,
SNORD98, CCAR1, LINC00856, DDX21, PPM1L, KIFBP, DNA2, SLC25A16, HK1, MIR4676, OGFOD1, NUDT21, AMFR, BAG1, SPINK4, MIR3935, GNAO1-AS1, LOC283856, GNAO1, AQP7, NFX1, CHMP5, DNAJC9-AS1, PLAU, C10orf55,
CAPNS2, NLRC5, SYNPO2L, MSS51, USP54, TYSND1, SAR1A, ZNF503-AS1, DUSP29, MACROH2A2, AIFM2, MAPK8, TET1, PPIF, DNAJA1, DDX50, CETP, LRRC18, RPL13AP5, MIR4294, SLC18A3, DRGX, PGBD3, C10orf71, PLAC9,
TMEM254, DNAJB12, DDIT4, FAM170B, TMEM273, VSTM4, SIT1, ARHGEF39, CCDC107, RMRP, MIR4667, TESK1, CD72, MYPN, CIMIP2B, SMU1, XRCC6P5, LINC01060, CLEC18C, NUP93, AGAP5, CA9, CREB3, TLN1, TPM2,
MSMP, RGP1, GBA2, NPR2, HINT2, FAM221B, SPAG8, CDH13, HRCT1, TMEM8B, OR13J1, SPAAR, OR2S2, NDST2, ZSWIM8-AS1, MBL1P, CFAP70, DDX19B, SLC6A2, LPCAT2, DCAF12, DLG5, ZNF503, ZNF503-AS2, NPFFR1,
ATP8B5P, AQP3, TMEM26, SDR42E1, ERCC6, PNLIPRP1, PNLIPRP2, SPMIP5, PNLIP, PNLIPRP3, CCDC172, VAX1, RUFY2, MIR3663, MCU, MAF, EGR2, ADO, ANAPC16, B4GALT1, RTKN2, FAM170B-AS1, ACTR3BP5, EMX2, MICU1,
EMX2OS, SUGT1P1, ANKRD18B, ANXA2P2, PTENP1, PRSS3, SMG1P7, DYNLRB2, SGPL1, PCBD1, COL26A1, CAMK2G, ZFP1, ZNRF1, LDHD, EXOSC6, LOC100506083, DDX19A, MLKL, ANXA7, PPP3CB, UBAP1, UNC5B-AS1, MYORG, SPMIP6,
NUDT2, PPA1, PRF1, NODAL, EIF4EBP2, ANXA2P3, DYDC2, DYDC1, SLC29A3, SPATA31F2P, ARMS2, MIR3941, PLEKHA1, DNAJB5, VCP, STOML2, FANCG, PIGO, ATOSB, NANOS1, PRLHR, HSD17B2, SPATA31G1, FAM204A, NSMCE4A,
SPATA31F1, MARVELD3, CCL21, ZNF821, IST1, ATXN1L, SNORA70D, PHLPP2, CCL19, ATE1, IL11RA, CCL27, WDFY4, ST3GAL2, SNORD71, CNTFR-AS1, LINC00999, SNORD111, COG4, FCSK, SNORD111B, ENO4, HSPA12A, TAT, TDRD1,
MIR2110, NHLRC2, PLEKHS1, DCLRE1A, MIR4483, CASP7, ADRB1, PHF24, SF3B3, TIAL1, BAG3, PDZD8, NRBF2, ZSWIM8, POFUT4, CHCHD1, INPP5F, MIR4682, MCMBP, DMBT1L1, HKDC1, NOL6, SFTPA2, PSMD7, VSIR,
CABCOCO1, SNORD121A, C10orf88, FAM24A, LOC100506172, IRX6, GABARAPL2, AP3M1, MRLN, CHST5, FAM24B, LOC399815, AARS1, RFWD3, FA2H, CDK1, ADRA2A, ENHO, DNAI1, KIF24, RPL13AP6, FAM219A, MIR4680, PDCD4-AS1, BBIP1,
HCCAT5, SH3BGRL, CCIN, PALD1, TSPAN15, PRXL2A, SMNDC1, GNE, UNC13B, BTBD16, RPP25L, SNORA19, PRDX3, GALT, SIGMAR1, RAB11FIP2, SEPTIN7P9, MIR4719, ZNF23, CHST4, ZNF19, AP1G1, SHTN1, KCNK18, HABP2,
TRUB1, PSAP, FHIP2A, LOC100129617, CMTR2, VWA2, CHST3, ASCC1, SPOCK2, C10orf120, CFAP58, GSTO1, MIR4482, MIR609, SEC23IP, SFR1, COL17A1, MIR936, SLK, LOC441666, SEC24C, GLUD1P3, BMS1P4, APTX, RECK,
GPAM, PSTK, IKZF5, CUZD1, FAM133CP, SFTPD, TERF2IP, KARS1, DKK1, ADAT1, LINC01553, FAM24B-CUZD1, CES1P2, MMP2, SLF2, KAZALD1, TWNK, LZTS2, MRPL43, SFXN3, MIR608, PDZD7, SEMA4G, NUTM2A, GLG1,
KAT6B, MIR3924, ADD3-AS1, RNF38, CISD1, NDUFB8, HIF1AN, WNT8B, ZWINT, CLTA, ZMIZ1-AS1, MIR4681, SFXN4, EIF3A, TACC2, DENND10, CACUL1, TBATA, ZNF33B, BMS1, SMC3, IL34, GFRA1, DUSP5, ZCCHC24,
MON1B, NRAP, CES5A, INA, LINC00857, PCGF6, CFAP43, RUSC2, XPNPEP1, PRKG1-AS1, VCL, DCTN3, VCX3A, ADD3, HMX2, BUB3, ARID3C, UBE2R2, TFAM, TSPAN14, ATG7, TMEM170A, PHYHIPL, WDR59, CTRB2,
CTRB1, PDCD4, CENPN, CMC2, SEC31B, RHOBTB1, SHOC2, MELK, ZDHHC6, SNORA12, CHUK, BLOC1S2, CWF19L1, SCD, OLMALINC, MIR5100, HSD17B7P2, DHODH, LINC00839, ZNF37BP, MTSS2, MIR4720, MBL2, HPS6, KCNIP2,
KCNIP2-AS1, MIR3158-2, MIR3158-1, OGA, NPM3, FGF8, WDR11, SLC18A2, FBXW4, DPCD, POLL, STN1, CALHM3, NEURL1, TMEM254-AS1, RPEL1, MTRNR2L5, TAF5, MIR1307, ATP5MK, NT5C2, IRX3, ABRAXAS2, NUDT7, UBE2D1,
OAT, IRX5, CRNDE, MIR4770, GPR26, NFAM1, ATMIN, GCSH, ZNF239, TMEM231, ZNF485, ZNF32-AS3, ZNF32-AS2, ZNF32, ZNF32-AS1, ZNF487, R3HCC1L, HPS1, MIR1287, MIR4685, NKX2-3, SLC25A28, STOX1, IPMK, TEX36-AS1,
ERLIN1, TMEM215, PKD2L1, ACTR1A, CSGALNACT2, CNNM1, GOT1, CUTC, LOC100130539
